Organism: Bos taurus
Source: Gene Ontology annotations
Aspect: biological process
Evidence codes: IBA biological aspect of ancestor; IEA electronic annotation; ISS sequence or structural similarity

Genes annotated directly (13):
- COA5 (cytochrome c oxidase assembly factor 5): involved in, IBA
- SCO1 (synthesis of cytochrome C oxidase 1): involved in, ISS; IBA
- TMEM223 (transmembrane protein 223): involved in, ISS; IEA
- COX16 (cytochrome c oxidase assembly factor COX16): involved in, ISS; IBA
- COX14 (cytochrome c oxidase assembly factor COX14): involved in, ISS; IBA; IEA
- SURF1 (SURF1 cytochrome c oxidase assembly factor): involved in, IBA
- TIMM21 (translocase of inner mitochondrial membrane 21): involved in, IEA; ISS
- COA8 (cytochrome c oxidase assembly factor 8): involved in, IEA; ISS
- FASTKD3 (FAST kinase domains 3): involved in, IEA; ISS
- COA6 (cytochrome c oxidase assembly factor 6): involved in, ISS
- SCO2 (synthesis of cytochrome C oxidase 2): involved in, ISS; IBA; IEA
- COX19 (cytochrome c oxidase assembly factor COX19): involved in, IBA; IEA
- COA3 (cytochrome c oxidase assembly factor 3): involved in, IEA; ISS; IBA

Genes annotated directly: involved in, IEA; IBA (5):
- A0A3Q1M3Y5
- COA4 (cytochrome c oxidase assembly factor 4 homolog)
- COX20 (cytochrome c oxidase assembly factor COX20)
- PET100 (PET100 cytochrome c oxidase chaperone)
- SMIM20 (small integral membrane protein 20)

Genes annotated directly: involved in, IEA (9):
BCS1L, UQCC6, UQCC5, CEP89, STMP1, COA7, COX11, A0AAA9TA81, LOC100335467

GO term: mitochondrial respiratory chain complex IV assembly
The aggregation, arrangement and bonding together of a set of components to form respiratory chain complex IV (also known as cytochrome c oxidase) in the mitochondrial inner membrane.
Identifier: GO:0033617
Synonyms: mitochondrial cytochrome c oxidase assembly; mitochondrial cytochrome c oxidase complex assembly
Parent terms: is a respiratory chain complex IV assembly; is a mitochondrial respiratory chain complex assembly
